Organism: Bos taurus
Source: Gene Ontology annotations
Aspect: biological process
Evidence codes: IBA biological aspect of ancestor; IDA direct assay; IEA electronic annotation

Genes annotated directly (3):
- FUT2B (fucosyltransferase 2B): involved in, IBA
- FUT2 (fucosyltransferase 2): involved in, IDA PMID:20506485; IBA
- FUT1 (fucosyltransferase 1): involved in, IBA

Genes annotated directly: involved in, IEA (4):
- FUT8 (fucosyltransferase 8)
- POFUT2 (protein O-fucosyltransferase 2)
- B3GLCT (beta 3-glucosyltransferase)
- POFUT1 (protein O-fucosyltransferase 1)

GO term: protein O-linked glycosylation via fucose
A glycoprotein biosynthetic process starting with the covalent linkage of a fucose via an alpha-glycosidic bond to the oxygen atom of a serine or threonine side chain in a protein, which can be further elongated with the sequential addition of sugar units resulting in the formation of a protein O-linked glycan. This modification typically occurs within specific motifs, such as EGF-like or thrombospondin type-1 repeats.
Identifier: GO:0036066
Parent terms: is a protein O-linked glycosylation
